Transcription factor: ZNF805 (zinc finger protein 805)
Species: Homo sapiens
Database: ChEA3, Enrichr query co-occurrence library
Content: the 300 genes that most often appear with the factor in gene lists submitted for enrichment analysis

Co-occurring genes (298):
EGR1 NCOA3 ZNF264 LCOR ZNF460 FEM1C TNRC6B LPP CDK6 CREBRF CHD9 GNPDA1 SRCAP JMY AURKB TP53INP1 CTDSP2 KLHL24 SERPINB8 PXDN HOOK2 IRS2 PDPK1 TRAF3 IGF1R
NFAT5 HHAT CHD6 YOD1 POLR1G CD44 HNRNPU ZMAT3 PSD3 ATF3 SMG1 JMJD1C ARID5B INO80D ANKRD12 IL6ST GDF15 ZEB1 EFNA2 SERINC1 PDE4D HECA SKIL MXD1 DDIT3
KLF6 ZNF417 JUNB BMPR2 MDM4 SLC2A3 HBP1 CHD7 MELTF HSPA13 BTG2 COLEC11 PGM2L1 DDIT4 FOS TCF7L2 FRS2 ZC3H12C CDKN1A THBS1 ZBTB10 MED13L UBN2 KMT2C MDM2
AFF4 MACF1 MED13 KLHL28 ARRDC3 PPP1R15B RLIM RICTOR BRWD1 KDM6B POPDC1 SENP7 INSL6 SLC7A11 FZD9 BHLHE40 RORA CBX5 ARHGAP42 ZNF91 HYCC2 PTP4A1 LDLR AKAP12 DDX21
SLC5A3 ZNF548 STK17B CPEB4 RHOB RIOK3 PRKCSH BCLAF1 ZFP36L1 PIK3R1 BRIP1 KMT2A MAP1B ZNF83 MTX3 TRIB3 PHC3 AKAP11 CEMIP2 RNF213 ZNF543 ARL4C TNS1 PIGU JUN
BPTF SERTAD2 SLC38A2 RESF1 DNAJB4 HIVEP1 CHD1 ZNF211 ZNF587 LRIG1 TXNIP ARRDC4 XRN1 SLC38A1 FNDC3A ZNF160 ARL5B KDM7A HIVEP2 FBXO32 DUSP12 PMAIP1 QKI ZNF507 ZNF644
WDR26 CAMK2D PCDHB16 NUFIP2 FOXN3 ATXN1 MBNL2 KLF10 EP300 ZNF652 ZNF529 CFLAR INSL3 HOOK3 XIAP FBXL20 FHIP2A SLC30A7 INSIG1 REV3L PTAR1 ZNF608 ZNF224 KDM5B PLEKHA1
ARID2 KLF12 RNF38 ABCA1 CCND1 HERPUD1 MYO10 PPP1R15A ZBTB34 ZBTB43 GFPT1 IRF2BP2 VPS13C FOXO3 MTR MYC SMIM29 ZNF267 PRNP SGK1 SON ARHGAP12 BRD10 SYNE2 PCMTD1
IVNS1ABP ABL2 JAG1 DHX8 TGFBR2 PLOD2 SMCR8 NAMPT ZNF451 ZNF776 ARHGEF12 ITM2C DYRK1A RGS2 USP53 GATAD2B SEC24D SESN2 ANTXR2 KAT6A DLEC1 TCF12 KLHL15 MON2 MIB1
CCNT2 MTF2 HMGB1 MEF2A TSC22D3 TBC1D15 SACS SLC22A5 ZNF555 DNPEP PHF3 GLS2 VSIG2 HOOK1 ZNF292 AAK1 ZNF260 NRP1 TIMP3 HELZ TOB1 DNAJB9 ZBTB20 VEGFA ZNF426
FOXN2 ELK4 PTGFRN NFIA TET3 GABARAPL1 OSBPL8 DYRK2 DCP1A NR1D2 TULP4 VCPIP1 SESTD1 ZC3H6 POLR1B TSC22D2 PNRC1 KDM3A ASNS TNRC6A TENT5A SYNE1 PHLDA1 OSER1 HEATR5A
NFKBIZ ZNF566 CCSER2 VPS13B EPHA4 ZNFX1 CPA4 CXCL10 BCAT1 CALU EIF2AK3 SNTB2 ETS1 GOSR1 EIF5 SGTB SPTBN1 N4BP2 SECISBP2L AHNAK HIPK3 GPCPD1 FNIP1
